Transcription factor: ZNF385D (zinc finger protein 385D)
Species: Homo sapiens
Database: ChEA3 tissue library, cervix
Content: genes co-expressed with the factor in samples of this tissue

Co-expressed genes (300):
RP11-788M5.3, HABP2, MYADML, RP11-638L3.4, DNAJB5P1, ZNF683, RNF5P1, CT45A9, OR2A2, CT45A8, BCLAF1P2, GLDN, KRT18P36, ATP5MC2P4, FOXJ1, HMGN1P16, HMGB3P24, RPSAP6, GAPDHP68, IRX2, RP1-203P18.1, CBX3P9, PDILT, TRIM67, RP11-1021N1.1,
HTATSF1P1, RP11-350G24.2, RP11-820K3.2, RP11-475E11.9, RP5-928E24.4, MTX1LP, ASPRV1, AC091493.1, CTD-2062F14.2, GNRHR2P1, SIX3, ADRB1, PAK5, F8A2, LRRC4C, RPL7AP66, GRIA4, CD3G, AC005086.2, RPS3AP46, RPS2P45, GLRA1, SLC26A4, GCM1, MYO3B,
TBR1, AC008686.1, GNG3, ZNF792, LLNLF-187D8.1, SHANK1, SERAC1, PPIL6, USP27X, ENPP1, TPI1P1, CELF5, CTD-2521M24.13, ABC13-48559800H2.1, USF1, SPATA4, OPRK1, AC083899.1, GDF5, ADAM5, FBXL17, KLHDC1, ITGAD, CPEB1, NUDT4B,
NUDT4P2, KLK2, ARHGAP44, NIFKP4, ZNF66, GPM6B, SHROOM1, KCNMB4, DCLRE1C, SLC25A48, SYCE1L, RP11-325O24.5, CACNA1E, UBTFL11, RP11-266L9.1, CDKL1, CALHM1, ADAMTS18, NOVA1, DOK2, EMCN, FKBP9P1, IPO8P1, RP11-29H23.5, PAX5,
ANKRD13D, ELAVL3, MIGA1, IL1RAPL1, NKX3-1, RP4-569D19.5, ABC7-42418200C9.1, TCEANC, BTBD7P1, MIR9-1HG, ZNF333, RND2, GPR35, MED15P9, PSG2, ITPRIPL1, RP11-717K11.2, GNPTAB, ZNF284, KLK7, AC002310.17, AMER3, POU2F3, RP11-362F19.2, MS4A10,
ZNF286B, KLHL30, PPARA, CACNA1D, ICA1L, CCL26, KCNT1, LMO3, PPIAL4G, MS4A4E, HNF1B, PMF1-BGLAP, MEMO1, SLC22A2, CTD-2165H16.3, FAM234B, NOVA2, FAM124A, RP11-154D6.2, AFMID, RP11-483G21.3, LRRC19, HMGN1P14, DPP6, LYPD4,
CTD-3105H18.18, PDE11A, CDH7, AC013470.6, LRRC37A, FAM76A, FOXB1, ZNF483, CT55, RAB12, NEUROD1, AC074141.3, ANKS4B, SYCP3, TSPOAP1, GPLD1, RHD, AC004386.4, PIGX, AC000367.1, STK31, BAG4, SARDH, FAM110D, RND1,
RP11-288C17.1, RP11-349N19.2, DPF3, RIPPLY3, RP1-34L19.1, POPDC2, DAPL1, ZSWIM1, PRR15L, MUC17, FOXP2, NTNG2, KBTBD7, CEBPZOS, SRGAP2B, RIMKLBP1, MOGAT3, CDH4, KB-1980E6.2, ASGR1, CACNA1A, RNF122, RP11-24B13.2, BROX, ZNF514,
SLC35G5, CNGB1, FAM149A, ZC2HC1C, CTC1, RP5-994D16.11, ZSCAN4, U2AF1L4, SLC36A3, ATP8A2, DAW1, KLHL34, MSX1, RP11-345J4.3, SPMIP5, ZNF570, FAM27E3, RP11-451G4.2, C9orf78, DNAH2, SH3GL3, LIN52, GBP1P1, CCNDBP1, SCUBE1,
MAST3, ODAD3, CELF4, SFI1, EMX2, WBP2NL, SHOX, ZBTB20, CH507-9B2.1, CNDP1, SLC60A2P1, TNNC1, FGF8, ZNF578, ADCY9, SLITRK4, PCDHGB6, ZNF688, METTL16, BTN3A2, RBM43, RP11-628J14.1, RP11-484L7.1, CFAP157, ANK3,
VAMP2, PCNX2, CNR2, HNF4A, PPM1N, DOK7, SUMO4, FILIP1, OR8B7P, SCRG1, TLK1, MIXL1, MDGA2, SLC25A42, DHRS1, TRIM72, COMP, CCNC, TIPE1, DCAKD, GSG1L, CDC42SE1, PRCP, TTLL5, MOV10L1,
SLC18A1, CRPPA, SLC15A1, DOK1, ERBB3, RNASEH1, TRPM8, FAM184B, TLCD2, GSDMA, SLC41A2, TFAP4, EIF4BP7, ALG14, AC006509.7, ZNF775, PLAG1, RBFOX3, RBM20, ELOVL6, SLC4A1, SAMD12, ICAM2, RSPH10B2, LRRC27
